# abnormal mitochondria in muscle tissue

Organism: Homo sapiens
Source: Harmonizome dataset HPO Gene-Disease Associations
Set type: phenotype
Association: gene-phenotype associations by mapping disease genes to disease phenotypes
Measurement: association by data aggregation

An abnormality of the mitochondria in muscle tissue. (Human Phenotype Ontology, HP_0008316)

Genes (20):
NDUFA11, NDUFAF1, NDUFS2, SDHA, NDUFAF4, NDUFV1, NDUFV2, NDUFAF3, FOXRED1, NDUFS6, NDUFS3, SDHAF1, NDUFAF2, NDUFS4, NUBPL, NDUFAF5, NDUFS1, NDUFB3, NDUFA1, NDUFB9

Link: http://compbio.charite.de/hpoweb/showterm?id=HP:0008316
